GO0031994 insulin like growth factor i binding
Homo sapiens, miEAA, miRWalk GO mature

microRNAs (40):
hsa-miR-182-5p, hsa-miR-99a-5p, hsa-miR-125b-5p, hsa-miR-138-5p, hsa-miR-92a-3p, hsa-miR-223-3p, hsa-miR-376a-3p, hsa-miR-194-5p, hsa-miR-26b-5p, hsa-miR-139-5p, hsa-miR-140-5p, hsa-miR-17-5p, hsa-miR-124-3p, hsa-miR-484, hsa-miR-183-5p, hsa-miR-331-3p, hsa-miR-376c-3p, hsa-miR-335-5p, hsa-miR-32-5p, hsa-miR-152-3p, hsa-miR-142-3p, hsa-miR-320a-3p, hsa-miR-126-3p, hsa-miR-100-5p, hsa-let-7e-5p,
hsa-miR-145-5p, hsa-miR-215-5p, hsa-miR-497-5p, hsa-miR-133b, hsa-miR-30a-5p, hsa-miR-192-5p, hsa-miR-181b-5p, hsa-miR-122-5p, hsa-miR-1226-3p, hsa-miR-383-5p, hsa-miR-196a-5p, hsa-miR-34a-5p, hsa-let-7d-5p, hsa-miR-7-5p, hsa-miR-375-3p
